GO term: microfibril assembly
Species: Mus musculus
Database: Gene Ontology annotations
Description: The aggregation, arrangement and bonding together of microfibril.
Identifier: GO:0160054
Parent terms: is a cellular component assembly; is a supramolecular fiber organization
Aspect: biological process
Evidence codes: IEA electronic annotation; ISO sequence orthology; ISS sequence or structural similarity

Genes annotated directly (1):
- Thsd4 (thrombospondin, type I, domain containing 4): involved in, ISS; IEA; ISO
